microRNA set: regulation of sister chromatid segregation (GO:0033045)
Species: Homo sapiens
Database: miEAA, GO Annotations indirect mature

microRNAs (6):
- hsa-miR-4795-5p
- hsa-miR-573
- hsa-miR-3190-3p
- hsa-miR-3616-5p
- hsa-miR-4480
- hsa-miR-548at-5p
